UNII-852497M0QB
Homo sapiens, DSigDB

Evidence: text mining of abstracts

Genes named with it (8):
- AKR1B1 (aldo-keto reductase family 1 member B): PMID 19963048, 21676000, 21570838, 23285246, 24104214, 21855338
- ALB (albumin): PMID 21963200, 21827780, 21904643, 24490156, 20593143, 20103580
- CSF2RA (colony stimulating factor 2 receptor subunit alpha): PMID 20203313, 23813099, 24313856, 20585450, 24494198, 21298199
- HBB (hemoglobin subunit beta): PMID 22741609, 23737185, 22493289, 24610531, 19919854, 22114842
- ISYNA1 (inositol-3-phosphate synthase 1): PMID 22349396, 21220511, 20693401, 20431245, 22152956, 20138021
- SBNO2 (strawberry notch homolog 2): PMID 23331028, 24359364, 22768799, 22006643, 23203045, 24490156
- SLC7A1 (solute carrier family 7 member 1): PMID 20184147, 23331502, 22106097, 19735304, 20138021, 21172815
- TXN (thioredoxin): PMID 23955366, 21878369, 23641245, 22920903, 22702224, 22106097
